Gene list: PMC10180667__F5
Species: Homo sapiens
Database: Harmonizome dataset PFOCR Pathway Figure Associations 2024
Description: Effect of FS on toll-like receiver signaling pathway (Pathway Figure Optical Character Recognition, )
Study: PMC10180667
Link: https://pfocr.wikipathways.org/figures/PMC10180667__F5.html
Set type: pathway
Association: protein-pathway associations extracted from figures in published literature
Measurement: association by literature curation

Genes (21):
CD14 CD40 CD86 CTSK FADD IRAK4 IRF3 IRF5 IRF7 LBP MYD88 RAC1 TAB2 TIRAP TLR2 TLR3 TLR6 TLR9 TOLLIP TRAF3 TRAF6
